myocardial infarction
Homo sapiens, Harmonizome dataset GWASdb SNP-Disease Associations

Xref MGI. (Human Disease Ontology, DOID_5844)

Link: http://jjwanglab.org/gwasdb/gwasdb2/gwasdb2/go_trait/DOID:5844
Set type: disease
Association: gene-disease associations by manual GWAS curation
Measurement: genetic association by data aggregation from genome-wide association and other genetic association studies

Genes (705):
PON1, APOC1, HNF1A, ICAM1, CFAP251, ACKR1, ICAM5, HYDIN, ARHGEF3, GGT1, ABO, IL6R, S1PR2, MRPL4, JMJD1C, CDKN2B-AS1, DDAH1, AGXT2, GCKR, LUC7L, SLC22A12, NRXN2, ICAM3, PSMA4, PLA2G3,
CCND3, CRP, DNAJC21, PIGQ, NVL, ZC3H3, TMPRSS6, DNM3, DNAJC6, PDE4A, LRPAP1, SLC2A9, TNFRSF13B, BTN2A1, NPRL3, PSMB4, JPH3, CUL9, TOMM40, VOPP1, G6PD, CCT2, APOE, NCOR2, TMCC2,
TRDMT1, NECTIN2, PLPP3, IFI16, SH2B3, ERG, OSGIN1, LARGE2, RAVER1, TCF25, CST2, CXCL12, LTBP2, ZC3HC1, BRIX1, LOC145837, GP1BA, CPLX2, ATXN2, IVD, UHRF1, COL4A2, LZTR1, TAF4, TSPAN9,
DIDO1, RELA, SPTBN4, RAD1, TRAPPC9, CDC37, ALDH1L1, FAR2, HFE, SBF1, ERGIC1, SORCS2, NLRP3, F2R, ITPK1, CFAP45, NUP210, FUT7, ACSS1, ARVCF, TFF1, LIPC, TTC23L, EMC8, MARCHF10,
ITGA4, IRF5, RCL1, PSMD3, LEPR, CLEC16A, MCCC2, IL33R, ILF3, FCRL5, TNNT3, VSIG8, COL13A1, ABCG2, PTPRN2, ASH1L, EIF2AK1, LOC157273, SPTBN5, PML, ALPL, EHD3, ADAMTS7, TCF21, PNPLA3,
GSDMA, ABCC1, EPS15L1, MARCHF8, DOCK8, AP2B1, HECTD4, LAMA3, PTPN11, GRTP1, MPP1, TPM4, ETV3L, WNK2, ANKMY1, GPLD1, CP, KIRREL1, BRF1, CD226, LPA, THPO, EXOC3L4, DAP3, MEF2D,
EHMT2, DOCK4, OLFML2B, SLC7A8, TAOK1, TREM2, FCER1A, SMARCA4, HHIPL1, PRKAG2, MSTO2P, SLC14A2, SLC25A45, MAPKAP1, SHC1, OASL, THRB, SYDE2, KALRN, BCL10, TIMM23, CDK6, ALDH2, BRAP, MIA3,
PHACTR1, SLC35F1, CNNM2, PRRC2A, WDR12, SMG6, C12orf43, GPANK1, BIN1, TYK2, PEAR1, DOCK7, NAALAD2, NFE2, HNF4A, MEF2C, HBA1, DENND4A, TMEM79, CD36, CD1E, TP73, BCL7B, RORA, SLC24A5,
PITRM1, ACAD10, OR6N1, SAMM50, GPR160, SPTA1, PRELID3B, CARMIL1, STXBP6, UBE2L3, NOS1AP, NTRK1, ANKS1A, ATP1A2, CXCL2, WDR72, UBE2Z, TPM1, WHR1, PTPN2, LOC100506403, NDST1, TTC24, TERT, KIF1B,
XPO7, RPS11, ATF6, MRAS, LRP2, PRKCE, FADS1, RNF145, TYMP, C1orf52, RGS12, CCDC162P, GPRC6A, BAD, FCRL2, SEPTIN9, AIM2, LINC00578, UGGT2, OTUB1, ATL1, ZBTB7B, CADM3, DDR2, ARHGEF11,
NCSTN, TFR2, LOC646626, CETP, FCRL3, SIRPA, RIT1, CD84, BAZ1B, MTARC1, CNTNAP5, PCSK5, FCRL4, ACOXL, MACROD2, KCNH5, MMP26, MIAT, ADAR, SLC22A3, C1GALT1, ATP1A4, ITIH3, FCRLA, NUF2,
GRID1, COL24A1, GABBR2, GALP, KCNJ10, TMEM232, DYNC2H1, WDR36, NCAPH2, SNX29, PEBP4, CISD2, ERBB4, HAVCR2, CCDC81, LRRC71, KCNN3, KRTCAP2, VANGL2, DARS1, EPO, MMP25, SV2A, RAB38, PCNX2,
KIAA1217, S100A1, S100A2, SPEF2, TMPRSS4, LRP1B, A2ML1, ILF2, FAM194C, QKI, NPR1, CKS1B, RNF103-CHMP3, PTGS1, COL4A3, EPHB1, SUSD1, SLC10A7, SULF2, DPY19L1P1, OR6K3, WWOX, SYCP2L, TNXB, ZCCHC24,
ADAM17, ARHGAP25, VPS41, MARK1, MYO5B, ELMO1, GPR137C, LTA, SLC36A1, SOCS6, OFCC1, FCRL1, SLAMF9, ABTB3, CCDC102B, TAS1R1, NFATC1, SLC28A3, PYHIN1, OPTC, ABLIM1, CREB5, PACRG, SLC66A2, SLC2A12,
SYT11, RETREG2, YWHAQ, KCNMB2, CELF2, THSD4, NUCKS1, SLCO3A1, RGS6, CWC15, ETV3, GPAT4, POTEA, GLCCI1, GNAL, PMVK, PTPN13, TCF7L2, CACNA2D1, FAM135B, COL26A1, PSD3, IGSF9, OGDH, SF3B4,
LDLRAD4, SMCP, PGLYRP3, RAI14, TTC7B, PLEKHA7, SYN3, PRKCH, TMEM26, GPC6, ZNF536, SLC9A4, MCOLN2, SUFU, AQP4-AS1, DGKB, OTUD7A, CD5L, SNTG2, DOCK2, SNHG29, EPC1, SLC31A1, GALNT2, PYGB,
CDH13, THSD7B, LRP5, RBM20, LYRM4, IAH1, NTMT2, SPRR2B, FAM234A, ASAP2, PIGM, SORCS3, STYK1, DHODH, OR51E2, NOD1, ULK4, RPA3, ITIH1, TTC7A, ACTR1A, FBN2, CPNE4, KCNQ3, PARD3B,
STYXL2, CARINH, GRID2, ABCA1, TRIB2, SLC68A1, GRIN2A, PTPRD, UNC5B, MYEF2, ANKRD36B, SCHIP1, MMS22L, FEM1C, TTC27, PDK4, GRK3, ASIC2, ACO1, MINDY4, ILDR2, FOXN3, NAV3, PNOC, PDE9A,
SLC2A14, SCD5, VANGL1, SPRR2D, GLIS3, RBFOX1, ROBO2, SPRR1B, DNMT3B, CUX2, HGSNAT, TP53, CARD11, CDH6, HLCS, CCSER1, FOXP1, UBE2K, PDE11A, PHACTR2, ADGRD1, DAB1, DPP10, DNER, RNF150,
SENP3, MTHFD1, MB, CDH11, ATXN1, MPPED2, OAS3, BMPR1B, ERC2, HOOK3, ARHGAP24, CARM1, TDRP, LOXHD1, ALB, KLHDC4, C19orf38, DCHS2, ARL5B, SLIT1, STARD13, HLA-F-AS1, SMOC1, AGXT, CDH2,
SGCZ, HLA-DPB1, E2F1, GRM8, MGLL, RBM18, ANLN, CNTN6, FAM149A, UBASH3A, MAB21L4, PPARD, MEIS2, CBFA2T2, CMIP, C8orf34, STX8, ANKRD6, FHIT, CABS1, SYT14, ARL15, ZAN, EVA1C, MCTP1,
AKAP13, NFKBIL1, MSRA, DDX39B, RSRP1, CA10, DCST1, TRPM3, ADAMTSL1, CDH4, PLEKHM3, ADAMTSL3, TIMP2, MICAL2, FLNB, CEP112, MIR99AHG, LOC645177, CHST3, SPAG16, METTL24, PAX5, FAM124B, NAV2, CDH8,
CISD1, NOX4, DOCK5, UTS2B, NCAM1, SGK1, PCMTD1, MARCHF1, RSPH1, ZMYND11, RASL10B, LNX2, TTLL6, LPCAT1, STOX2, NPAS3, PHACTR3, GUCY1A2, DCC, TESMIN, SMOC2, CUX1, WDR86, CD163, TOP3B,
MAML2, LUZP1, UNC5C, PCAT4, CASQ2, ADAMTS9-AS2, CCDC63, CDH23, DYM, CALCR, GRIP1, HMCN2, HAPLN1, ZNF664-RFLNA, CD276, ADCY8, ARNT2, PRDM15, PATJ, TTC28-AS1, TBC1D9, PLOD1, ANGPTL4, PLCG2, GJB2,
SLC13A1, SEMA5A, BCAS1, TAFA5, SDK1, XIRP2, MYL2, MYB, NLGN1, HDAC4, ZNF784, CTNND2, LHFPL2, LOC728755, GAL, SULT1B1, PTGFR, ROR1, FSTL4, CMTR1, SLC17A3, CDKAL1, PLEKHD1, ANKS1B, IPMK,
MTUS1, ADAMTS6, NRIP1, HSD17B12, IP6K3, MEGF11, TAB2, EXT1, CRADD, CRACR2A, ABI3BP, TMEM132D, RNF182, HSD17B14, PRR5, TFRC, ZNF83, ATP8A1, MTHFS, NXPE1, NLRP1, DLG2, KCNMA1, PLXNA2, LOC646762,
MTURN, PDE8A, CFAP77, SLC35F3, CNTN5, PRKCB, GPR65, PLXNA4, FREM1, SORBS2, BACE2, CTNNA3, ARHGEF28, IRAG2, NFATC2, TMEM131L, PDZRN3, AUH, VWF, LDB2, IFT74, TSHZ2, SCCPDH, MAGOH, ST6GALNAC3,
AIG1, MUSK, LSM11, ROBO1, AOAH, INSR, CNTN1, GLT1D1, TSHR, HTR1E, MFN2, NXPE4, NCAM2, FRMD3, DIP2C, WWP2, CFAP44, ITIH5, CD200, DEFB125, MBP, NALF1, MAD1L1, IL1RAP, LINGO2,
CACNA2D3, YES1, WNT3, EFL1, LOC643542
